Organism: Danio rerio
Source: FishEnrichr library GO Biological Process GeneRIF Predicted zscore
Set type: genes predicted for the term from their co-expression with genes already linked to it

Genes (42):
nkx2.4b plk1 pias4a hcfc1a desi2 zgc:162025 qkia chn1 igf2bp1 tet3 dazl vax2 ccndx top2b gata1a pbx4 selenoh med12 larp7 ube2ib kdm6bb dbx1b aurkb mical2b ep300b
meis1b smad5 smarca4a hdac1 eomesa ruvbl1 notch1b otpb p4ha2 draxina ctbp1 chd7 vamp2 robo4 her8a fli1 bmb

Gene set: protein demethylation (GO:0006482)
